Organism: Homo sapiens
Source: Enrichr library BioPlex 2017
Set type: proteins that physically interact with the named protein or belong to its complex
Resource: http://bioplex.hms.harvard.edu/

Genes (10):
EMC1, EMC10, EMC3, EMC4, EMC6, EMC7, EMC8, EMC9, MMGT1, TRDN

Set: TTC35
